# macrophage chemotaxis

Organism: Bos taurus
Source: Gene Ontology annotations
Aspect: biological process
Evidence codes: IBA biological aspect of ancestor; IEA electronic annotation; ISS sequence or structural similarity

The movement of a macrophage in response to an external stimulus.

Genes annotated directly (2):
- CCL3 (chemokine (C-C motif) ligand 3): involved in, IEA; ISS
- CXCL17 (C-X-C motif chemokine ligand 17): involved in, IBA

Genes annotated directly: involved in, IEA (4):
- CCL2 (chemokine (C-C motif) ligand 2)
- EDN2 (endothelin 2)
- EDNRB (endothelin receptor type B)
- LOC112442293 (chemokine-like factor)

Identifier: GO:0048246
Parent terms: is a leukocyte chemotaxis; is a macrophage migration
